SRCAP (Snf2 related CREBBP activator protein)
Homo sapiens, ChEA3 tissue library, fibroblast

Content: genes co-expressed with the factor in samples of this tissue

Co-expressed genes (300):
KMT2D, POLR2A, ATXN2L, ATN1, SRRM2, PRRC2A, PRR12, TRRAP, BCL9L, NCOR2, ANKRD52, MGRN1, WNK1, MTCL2, SEC16A, KMT2B, CIC, SF1, HCFC1, RPTOR, POM121C, RAVER1, CNOT3, PRPF8, CREBBP,
SYMPK, SKI, PATL1, RERE, POM121, SAMD4B, ATP2A2, KDM2A, CPSF7, PACS1, EP300, PRKACA, FBRS, ZNF592, PCNX3, HNRNPUL1, HNRNPUL2-BSCL2, DVL3, CSNK1D, BRPF3, MINK1, PTBP1, PCBP2, RAI1, UBAP2L,
SUPT6H, ZMIZ2, GSK3A, CDC42BPB, SF3A1, DAG1, HTT, MED12, MYO9B, ERF, ARHGAP23, MAP4, CHERP, ACIN1, CIZ1, ZNF865, SLC9A1, TNRC18, MLLT1, CRTC2, ACTN4, SNRNP200, MAML1, RAPGEF1, PPARD,
WASF2, SELENON, RIPOR1, SCAF1, BAG6, LASP1, EIF4G1, XPO6, GANAB, MICAL3, SLC41A1, INPPL1, NLGN2, INTS1, ARHGEF11, PPP6R1, CLSTN1, NPLOC4, ELF4, PBX2, DNM2, KIRREL1, LARP1, SLC7A1, SYNGAP1,
CARM1, ZMIZ1, MDC1, PPRC1, NACC1, MED15, ARHGDIA, ZDHHC8, GGA3, MAST2, FOXP4, PTPN23, KHSRP, NUP214, UPF1, ARHGAP35, ARID1A, WIZ, DLGAP4, ZDHHC5, MRTFA, REXO1, NDST1, VAV2, MEF2D,
BAHCC1, WDTC1, SYVN1, IQSEC1, PRKCSH, HUWE1, SETD1B, GBF1, TNS1, USP36, MED25, PIEZO1, POLR1A, U2AF2, PI4KA, MTA1, SEC14L1, UBP1, GNB1, CLUH, NOTCH2, ABL1, SETD1A, DLST, CEP170B,
TMEM94, MIDN, ZC3H7B, MECP2, LENG8, ZNF384, HIRA, PLCG1, NDOR1, SRRT, MAPKAPK2, SIPA1L3, ZBTB12, MYH9, TNPO2, MARK2, PDPR, NCOA6, TGOLN2, CLPTM1, ZZEF1, CCAR2, LLGL1, SPEN, TMEM184B,
SF3A2, SRC, CREB3L2, MLLT6, CTNND1, FLNA, RIN3, PPP1R18, GPR107, ARHGEF17, ATXN1L, CASC3, CMIP, RGP1, ATXN7L3, NUMA1, ELK1, PXN, CASKIN2, ILF3, SMG7, ASXL1, PRRC2B, SCAF4, MYADM,
ABCA2, CDK12, ANAPC2, DLG5, CTDNEP1, RAB11FIP3, PLXNA1, TFE3, CICP14, GCN1, SYDE1, DLG4, DIAPH1, SRF, PLEKHG2, C15orf62, DGKZ, ATP1A1, SAFB, GRK2, RAB11FIP5, CAPN15, UBTF, TBC1D9B, HSPG2,
TTYH3, TBC1D10B, PLEC, UBR4, AP2A2, TLN1, STRN4, DOT1L, FUS, PLXNB2, SCRIB, GLYR1, NFE2L1, AP2A1, HERC2, MEGF8, ZFAND3, ZNF512B, CDC42EP1, LRP1, PIP5K1A, SMCR8, MPRIP, AP2B1, NUP188,
GSE1, EDC4, CPSF1, GNAS, TEAD1, PPP3R1, MYO1C, CANT1, SCAMP4, TMEM131, LRCH4, ERC1, ITPR3, ARHGEF1, CTDSP2, DAB2IP, BCAR1, GNA12, TNK2, ATG2A, SIK3, TAF15, FGD1, SLC7A5, ZNF687,
MAP7D1, MICALL1, TM9SF4, PPP1R9B, BCORL1, PLBD2, CNOT12, XPO7, ATP11A, KLF16, SLC2A4RG, INF2, PTMS, ULK1, SMARCD1, CLASRP, ABR, DHX37, SPINDOC, FLII, HDAC7, PEAK1, MARK4, FURIN, SREBF2
